Organism: Drosophila melanogaster
Source: Gene Ontology annotations
Aspect: biological process
Evidence codes: IEA electronic annotation

Genes annotated directly (1):
- slgA (sluggish A): involved in, IEA

Further genes annotated to more specific terms (65):
Acat1 Aldh7A1 arg bb8 Bcat BckdhA BckdhB cd CG10184 CG11241 CG1440 CG15093 CG1544 CG1640 CG17896 CG3902 CG3999 CG5214 CG5493 CG5805 CG6415 CG6638 CG7860 CG8778 CG9547
cn Daao1 Daao2 Dbct Dld Echs1 Faa Gabat Gad1 Gcat Gdh GLS Got1 Got2 Gs1 Gs2 GstZ1 GstZ2 Hdc hgo Hibch Hmgcl Hn Hpd KFase
LKRSDH Mccc1 Mccc2 Nos Oat P5CDh1 P5CDh2 ppl scu Shmt Srr Ssadh Tat Tdh v

GO term: amino acid catabolic process
The chemical reactions and pathways resulting in the breakdown of amino acids, organic acids containing one or more amino substituents.
Identifier: GO:0009063
Synonyms: amino acid breakdown; amino acid catabolism; amino acid degradation; cellular amino acid catabolic process
Parent terms: is a amino acid metabolic process; is a catabolic process
Child terms with annotated genes: L-arginine catabolic process (3); L-asparagine catabolic process (1); L-aspartate catabolic process (2); L-glutamate catabolic process (7); L-glutamine catabolic process (1); glycine catabolic process (4); L-histidine catabolic process (1); L-phenylalanine catabolic process (6); L-proline catabolic process (3); L-serine catabolic process (2); L-threonine catabolic process (4); L-tryptophan catabolic process (4); L-tyrosine catabolic process (6); branched-chain amino acid catabolic process (18); GABA catabolic process (2); L-cysteine catabolic process (1); L-lysine catabolic process (7); D-amino acid catabolic process (2); L-alanine catabolic process (2); L-homocysteine catabolic process (1)
